Organism: Caenorhabditis elegans
Source: Alliance of Genome Resources curated wild-type expression

Genes expressed here (4):
- ten-1 (EGF-like domain-containing protein;Teneurin-1;Tox-GHH domain-containing protein): (Nematoda Life Stage, in situ reporter) PMID:15936327
- hlh-2 (Helix-loop-helix protein hlh-2): (Nematoda Life Stage, immunohistochemistry) PMID:9187144
- egl-18 (Putative transcription factor egl-18): (Nematoda Life Stage, in situ reporter) PMID:11532911
- elt-6 (Transcription factor elt-6): (Nematoda Life Stage, in situ reporter) PMID:11532911

Structure: ABplapapa
embryonic cell
Identifier: WBbt:0006677
Parent terms: is a embryonic cell
